Organism: Pseudomonas aeruginosa PAO1
Source: Gene Ontology annotations
Aspect: molecular function
Evidence codes: EXP inferred from experiment; IEA electronic annotation

Genes annotated directly (1):
- PA0655 (2-nonaprenyl-3-methyl-6-methoxy-1,4-benzoquinol hydroxylase): enables, EXP PMID:11435415; IEA

GO term: 3-demethoxyubiquinol 3-hydroxylase activity
Catalysis of the reaction: a 6-methoxy-3-methyl-2-all-trans-polyprenyl-1,4-benzoquinol + donor-H2 + O2 = acceptor + a 3-demethylubiquinol + H2O.
Identifier: GO:0008682
Parent terms: is a monooxygenase activity; is a oxidoreductase activity, acting on paired donors, with incorporation or reduction of molecular oxygen
